GO term: tRNA (cytidine-N5)-methyltransferase activity
Species: Nakaseomyces glabratus CBS 138
Database: Gene Ontology annotations
Description: Catalysis of the reaction: a cytidine in tRNA + S-adenosyl-L-methionine = a 5-methylcytidine in tRNA + S-adenosyl-L-homocysteine + H+. This modification can occur on several residues, including cytidine(34), cytidine(40), cytidine(48), and cytidine(49).
Identifier: GO:0016428
Synonyms: tRNA (cytidine-5-)-methyltransferase activity; tRNA (cytosine-5-)-methyltransferase activity
Parent terms: is a tRNA (cytidine) methyltransferase activity
Aspect: molecular function
Evidence codes: IEA electronic annotation

Genes annotated directly (1):
- CAGL0K01991g: enables, IEA
